Organism: Danio rerio
Source: FishEnrichr library GO Biological Process GeneRIF Predicted zscore
Set type: genes predicted for the term from their co-expression with genes already linked to it

Genes (85):
fbl, fbn3, id1, tfap2c, apela, sox11b, dvl2, vangl2, wee1, tbx16, fermt2, acvrl1, crabp2b, ccdc80, hapln1a, sall4, arf1, gata6, boc, wls, igf2bp1, gpc4, elavl1a, sdc4, cyp26a1,
snai1a, prpf8, yap1, ltbp3, col18a1a, akap12b, plod1a, serpine1, frem1b, ror2, tgfb3, smarca4a, prdm5, pip5k1aa, gspt1l, ism1, smo, amotl2a, ccnd1, itga5, pard6gb, rac1a, lamb1a, myh10, slc16a1b,
ephb4b, ybx1, tdgf1, fgf3, dusp6, pcna, ctcf, pdgfra, sox19a, etv4, sfrp1a, ryk, vclb, vgll4l, fgfr1a, ajuba, sulf1, mmp2, krt8, wnt5b, fzd7a, bmp2b, dpt, foxc1a, mmp14a,
tbxta, ackr3b, jdp2b, slc43a1a, mych, dld, net1, hdac1, creb3l2, gata5

Gene set: cardiac septum development (GO:0003279)
